# positive regulation of cardiac conduction

Organism: Mus musculus
Source: Gene Ontology annotations
Aspect: biological process
Evidence codes: IMP mutant phenotype

Any process that activates or increases the frequency, rate or extent of cardiac conduction.

Genes annotated directly (1):
- Tbx5 (T-box 5): acts upstream of, IMP (occurs in His-Purkinje system; occurs in left bundle branch; occurs in right bundle branch) PMID:22728936

Identifier: GO:1903781
Synonyms: up regulation of cardiac conduction; up-regulation of cardiac conduction; upregulation of cardiac conduction
Parent terms: is a positive regulation of biological process; is a regulation of cardiac conduction
Regulates: positively regulates cardiac conduction
